Transcription factor: TERF1 (telomeric repeat binding factor 1)
Species: Homo sapiens
Database: ChEA3 tissue library, all tissues
Content: genes co-expressed with the factor in samples of this tissue

Co-expressed genes (300):
L1TD1, POLR3G, USP44, CNMD, PHC1, CRIPTO, UGP2, ZFP42, RP11-240B13.2, NR6A1, SLC16A1, ANKRD18CP, NLGN4X, ABHD12B, VRTN, NANOG, HHLA1, SLC7A3, CRIPTO3, DNMT3B, SKIL, MSH2, DPPA4, TRIM71, HELLS,
BCAT1, RPL39L, SNRPN, PSAT1, JADE1, CYP2S1, CD24, SEPHS1, AASS, APELA, LARP7, C13orf42, NPM1, AK4, SINHCAF, VASH2, LDHB, XRCC5, SLC39A10, MGST1, PRDM14, G3BP1, EPHA1, PSIP1, FZD7,
SEMA6A, RBPMS2, LIN28A, JARID2, SSB, LRAT, ZSCAN10, PAICS, EIF4E, ZNF121, NASP, DNMT3A, GULP1, ANOS1, ZIC2, VSIG10, TCF7L1, ZNF732, CXADR, IDH1, HLA-DPB2, POU5F1B, SALL2, HMGB3, DCP2,
EEF1E1, SUMO1, ANP32E, ENAH, NANOGP8, LSM12, ZNF281, BAG4, CLN8, NAE1, BEND3, HSPD1, DCAF13, H2AZ1, PSMA3, ZIC5, PPAT, RAN, ERVMER34-1, SALL4, TLK1, LIN28B, LRRN1, CDC123, GLB1L3,
GPR176, MAD2L1, PAWR, HSP90AB1, GPC4, MTA3, PODXL, PSMA2, IGF2BP3, PRPF40A, RP11-486M3.3, TIMCC, SLIRP, RP11-701H24.9, MIS18A, GABRB3, NAA15, TMEM167A, PSMB5, RRAS2, LRRK1, TMX1, FKBP3, FOXD3, POU5F1,
KNOP1, SSBP1, GMNN, NUDT15, PARPBP, CCNC, QSER1, TET1, CECR2, GGCT, B3GNT7, KIF20B, ABRACL, SET, SFRP1, RRP15, ZNF93, NLN, SMPDL3B, CDC6, PRDX3, C18orf54, SKA3, PSMA4, TMEM97,
BLM, SRP9, TRIM59, SNRPD1, CFAP95, CLDN6, CSE1L, RP11-277E18.2, LSM3, SNRPF, ADSL, DEPDC1B, HMGB1, ACAT2, PLA2G3, PAK1IP1, ILF2, VRK1, PIMREG, HNRNPA2B1, WDHD1, RASL11B, GINS1, KPNA2, TFAM,
RFC3, EIF2S3, MAD2L2, DNAJA2, PTBP2, RP11-478C6.5, EIF1AX, MRPL42, ESRP1, BNIP3P17, FLVCR1, SRSF10, HSPE1, ARID3B, EPHX3, TSR1, NUP54, ZNF770, ZBTB44, FRAS1, RPP30, IGF2BP1, BUB3, ADAMTS19, PRICKLE1,
ELOVL6, USO1, SNRPA1, ZNF826P, TOMM5, RP11-640N20.6, HAUS1, PSMD11, CENPU, CRYGEP, LOC102724560, PDHB, CCNG1, NKX1-2, STK26, TENT5B, ADH5, PRDX1, RTRAF, ZNF649, SRSF3, HOMER1, HTR7, TRIML2, LARGE2,
LARS1, BUB1B, SNRPG, PSMD14, UBE2G1, FAM117B, SUMO2, MAK16, LYPLA1, ZNF587B, PMAIP1, KCTD14, NDC1, AP1M2, TGIF1, CKS1B, CRIP3, RAD51AP1, DSCC1, MDN1, GLMN, GLDC, HMGN3, CDCA7L, CEBPZ,
MT-CO2, EXOSC8, CNIH4, PSMB6, AC022182.2, TARS1, TCEAL8, MFAP2, AZIN1, FGFR1, RPF2, FOXH1, MORF4L1, GRID2, GFPT2, UBE2V2, MTND1P19, CCNB1, ZWILCH, HYCC1, ABCE1, C11orf58, WWC2, MCM3, MRPS9,
SALL3, CKS2, SRRM1, SUPT16H, FDFT1, MRPL39, SNRPE, PARP1, OSTC, WDR43, ZNF286A, TXLNG, EIF4EP2, CENPE, CHEK2, RAD54B, SYNCRIP, DHX33, CCT8, GINS2, UBE2N, MRPL13, THRAP3, CCDC138, CPSF3
